immunodeficiency 94 with autoinflammation and dysmorphic facies
Homo sapiens, GenCC gene-disease validity submissions

Identifier: MONDO:0030681

Genes (1):
- IL6ST (interleukin 6 cytokine family signal transducer): moderate (autosomal dominant, PanelApp Australia) PMID:12370259 PMID:16041381
